Mixed Lineage Leukemia
Homo sapiens, Harmonizome dataset DisGeNET Gene-Disease Associations

Link: https://www.disgenet.org/browser/0/1/0/C3888194
Set type: disease
Association: gene-disease associations curated from genetic association studies
Measurement: genetic association by data aggregation from genome-wide association and other genetic association studies

Genes (225):
ABCB11, ABL1, AFDN, AFF1, AFF4, AFM, ALOX5, ANPEP, AR, ARF3, ARID1A, ARID5B, ARR3, ASB2, ASH1L, ASH2L, ASRGL1, ATM, BABAM2, BCL10, BCL2, BCL2L1, BCOR, BCR, BECN1,
BEX2, BMI1, BRCA1, BRD4, CADM1, CALM1, CALM2, CALM3, CASP3, CASP8, CASR, CBFB, CBLL2, CBX8, CCND1, CCR7, CD14, CD19, CD24, CD33, CD34, CD38, CD44, CDK1, CDK6,
CDK9, CDKN1B, CDKN2A, CEBPA, CHD4, CIB1, COMMD3-BMI1, CSF1R, CSPG4, CTNNB1, CXADR, DCK, DHFR, DIAPH2, DNMT1, DOT1L, DPY30, EBP, EGLN2, ELL, EPHB2, ESR1, ETS2, ETV6, EZH2,
FLT3, FLT3LG, FOXO3, FRAT2, FRYL, FUT1, FUT4, GAL, GH1, GNE, GTF2A1, GTF2A1L, GTF2A2, HDAC1, HDAC9, HGF, HIF1A, HLF, HOXA10, HOXA7, HOXA9, IGF1, IGF1R, IKZF1, IL24,
KAT5, KDM1A, KDM2A, KDM4A, KDM4B, KDM5A, KDM6A, KDM6B, KDR, KIF2A, KMT2A, KMT2B, KMT2C, KMT2D, KMT2E, KRAS, LGALS1, LGALS4, MAP2K7, MAPK1, MAPK8, MBD2, MCL1, MDM2, MECOM,
MEF2C, MEIS1, MEN1, MET, MLLT1, MLLT10, MLLT11, MLLT3, MLLT6, MME, MMP1, MMP3, MMP9, MPO, MUL1, MYB, MYC, MYO5A, NCAM1, NCKIPSD, NEBL, NPM1, NR0B2, NR1H4, NR1I3,
NSD1, NUP214, NUP98, P4HTM, PAF1, PBX3, PDC, PDLIM7, PHC1, PICALM, PKN1, POLD1, PRDM9, PRKAR1A, PRKN, PROM1, PSIP1, RAB1B, RAB6B, RABGEF1, RAD51, RAD51AP1, RAP1A, RAP1B, RAP2B,
RARA, RFC1, RNF20, ROS1, RUNX1, RUNX1T1, RUVBL2, S100A1, S100A6, S100B, SACM1L, SALL4, SCT, SEPTIN11, SEPTIN2, SEPTIN6, SEPTIN9, SET, SETD1A, SETD7, SLC19A1, SLC29A1, SMAD3, SMARCA1, SNAP91,
SPG7, SST, STON1, STON1-GTF2A1L, SUV39H1, SUZ12, TERF2IP, TET1, TGFB1, TGIF1, TIMP3, TNF, TOP2B, TP53, TRIM13, TTK, TXN, UBE2O, UHRF1, USP7, WDR5, ZBTB16, ZC3H13, ZNF384, ZNF479
